Organism: Homo sapiens
Source: Orphanet rare diseases and associated genes

Associated genes (1):
- AIMP1 (aminoacyl tRNA synthetase complex interacting multifunctional protein 1): disease-causing germline mutation(s), PMID:21092922

Disease: Pelizaeus-Merzbacher-like disease due to AIMP1 mutation
Identifier: ORPHA:280293
Parent terms: is a Pelizaeus-Merzbacher-like disease
